HSFX1 (heat shock transcription factor family, X-linked 1)
Homo sapiens, ChEA3 tissue library, skin

Content: genes co-expressed with the factor in samples of this tissue

Co-expressed genes (300):
HIRA INPPL1 ZNF653 GANAB ZC3H7B SCAF1 PLXNB2 ATN1 CIC SPATA25 NDST1 ATXN2L BTBD2 TSSK5P CHTF8 FLNA MGAT4B ACTN4 ATXN7L3 STRN4 FKBP8 FZR1 RAB35 GALNT2 ZNF865
UPF1 KLC2 LLGL1 SF3A2 PRRC2A U2AF2 RP11-603B24.2 KHSRP TMEM184B TSSK6 GNB1 PRKCSH BAG6 AP2A1 NDOR1 DLST CLSTN1 STARD3 TRAF7 CARM1 NELFB HSF1 MTA1 RAB5C RP4-740C4.5
CIZ1 NUCB1 PRKACA HNRNPUL2-BSCL2 LSM14B MLLT1 ERF RP11-690I21.1 CTC-281F24.5 CNOT3 USP5 CALM3 SYMPK ARHGDIA CCAR2 LEMD2 HGS TAOK2 PTMS CLPTM1 HSD17B1P1 REXO1 GSK3A PCNX3 LRP5
SRC AKT2 CORO1B LL0XNC01-240C2.1 INO80E TAF6L MAPKAPK2 LZTS2 PPP1R9B NEURL4 SENP3 SREBF2 GNAI2 PPP6R1 WDTC1 CLPTM1L CNOT12 BSG BAHD1 ZNF777 TBC1D9B MYH9 GTF2H4 SLC75A1 PIEZO1
GPR107 ZC3H3 ZNF205 RAVER1 PTBP1 CMTR1 RALY VARS1 APH1A GBF1 CDK16 ZNF512B TP53I13 PTPN23 LRRC73 EIF4G1 SEC61A1 MEGF8 ANAPC2 BCAR1 MAF1 SZRD1 ZDHHC5 INTS1 SBF1
SCYL1 CASKIN2 NOMO1 RHOT2 MAP7D1 GRINA YKT6 TMEM259 WIZ PFKL SMG5 ARFGAP1 ADD1 ERGIC1 USP19 LMNB2 EXT2 APP GNB2 P4HB AKT1 LMF2 SEPTIN9 PSMD3 FBXL19
SGTA MBTPS1 TRPC4AP GNA11 MED25 NACC1 WDR6 ANKRD52 USP20 FLII SIN3B PNPLA6 ZBTB45 SDF4 RANGAP1 RAB1B SMARCB1 GDI1 TMEM250 RAI1 DGKZ SF1 CCDC106 ABCA2 SCRIB
AKT1S1 DAG1 MED24 MBD3 TMEM240 QSOX1 ABL1 ARF3 ISY1-RAB43 CANT1 DNAJC5 EPN1 SMARCD1 RAB11FIP3 TAB1 SELENON DCAF15 ADCY6 ABHD8 INF2 EVI5L AGRN SUN2 UBA1 GLYR1
CDC42BPB DGCR2 PEX5 NFE2L1 NMT1 ZDHHC18 CSNK1G2 MTA2 RABL6 HDGF HCG4P3 TLE5 DVL1 CD151 ELK1 ZFAND3 LONP1 SART1 CHPF TBKBP1 MOGS TMEM129 TELO2 TMEM94 DLG4
PRPF19 LRFN4 SORBS3 SLC4A2 PTPA STK11 MPRIP SLC38A10 DDX54 RIC8A KLF16 CPSF7 MAP2K2 FAAP100 GRN CHERP GNL1 EDC4 PES1 NLGN2 XPO6 MYO1C ACIN1 PTK7 CUEDC1
CRTC2 ARHGEF18 GAA PXN DAPK3 ARHGEF2 UBE2Z ZNF787 BCL9L ACTN1 OGFR GNAS TSC22D4 SF3A1 SEC16A HNRNPUL1 ZER1 OTUD5 RBM42 RNF40 ADIPOR2 GPC1 PYGO2 GIT1 VAV2
NCLN KCTD17 ZNF598 KLHL17 MED16 SND1 GMEB2 SIX5 TFE3 PAQR4 RELA MAZ RANBP3 PFN1 CHMP1A OS9 PPP5C MFN2 RRBP1 RXRB DTX3 UBALD1 CSNK1D PITPNM1 SYVN1
